Set: female germline ring canal formation (GO:0007301)
Species: Drosophila melanogaster
Database: FlyEnrichr library GO Biological Process GeneRIF Predicted zscore
Set type: genes predicted for the term from their co-expression with genes already linked to it

Genes (83):
AGO2, Akap200, Akt, aop, Apc, Arf1, aux, babo, blanks, C3G, Cdc42, CG3251, cmet, cnk, cpb, Cul4, CycY, Dark, Dcr-1, dos, drk, E2f1, emb, ena, ens,
fs(1)Yb, Ge-1, hep, Hipk, hyd, Iswi, Kdm2, kibra, Klp61F, koi, kto, kuz, loco, Madm, Map205, mei-41, mld, Moe, mop, msps, mst, Nup214, Nup98-96, Pak3, Pat1,
Patj, pds5, Pi3K92E, pnt, Prosap, Rab35, Rala, raw, RhoGAP18B, Rip11, robo1, rod, RtGEF, Sara, scf, scny, scra, Sec6, SMC1, Sos, Spc105R, spi, sqd, Src42A, step,
Swip-1, Sym, Tis11, trr, Vang, wge, yata, zfh1
